microRNA set: corpus callosum morphogenesis (GO:0021540)
Species: Mus musculus
Database: miEAA, GO Annotations indirect mature

microRNAs (41):
- mmu-miR-200b-3p
- mmu-let-7b-5p
- mmu-miR-183-5p
- mmu-miR-466i-5p
- mmu-miR-15a-5p
- mmu-miR-466l-5p
- mmu-miR-19b-3p
- mmu-miR-466a-5p
- mmu-miR-466f
- mmu-miR-200a-3p
- mmu-miR-297c-5p
- mmu-miR-141-3p
- mmu-miR-7b-5p
- mmu-miR-26a-5p
- mmu-miR-297a-5p
- mmu-miR-511-3p
- mmu-miR-666-5p
- mmu-miR-17-5p
- mmu-miR-338-5p
- mmu-miR-1198-5p
- mmu-miR-599
- mmu-miR-324-3p
- mmu-miR-466d-3p
- mmu-miR-192-5p
- mmu-miR-181a-5p
- mmu-miR-466e-5p
- mmu-miR-200c-3p
- mmu-miR-541-5p
- mmu-miR-466d-5p
- mmu-miR-466k
- mmu-miR-466p-5p
- mmu-miR-124-3p
- mmu-miR-429-3p
- mmu-miR-1970
- mmu-miR-297b-5p
- mmu-miR-215-5p
- mmu-miR-425-5p
- mmu-miR-136-5p
- mmu-miR-301b-3p
- mmu-miR-1187
- mmu-miR-466a-3p
